Organism: Homo sapiens
Source: Rat Genome Database Pathway Ontology annotations
Evidence codes: IEA electronic annotation

Genes annotated directly: IEA from KEGG (26):
- FUT9 (fucosyltransferase 9)
- FUT6 (fucosyltransferase 6)
- FUT2 (fucosyltransferase 2 (H blood group))
- FUT3 (fucosyltransferase 3 (Lewis blood group))
- B3GNT5 (UDP-GlcNAc:betaGal beta-1,3-N-acetylglucosaminyltransferase 5)
- B4GALT3 (beta-1,4-galactosyltransferase 3)
- B4GALT1 (beta-1,4-galactosyltransferase 1)
- B3GALT2 (beta-1,3-galactosyltransferase 2)
- ST8SIA1 (ST8 alpha-N-acetyl-neuraminide alpha-2,8-sialyltransferase 1)
- B3GNT2 (UDP-GlcNAc:betaGal beta-1,3-N-acetylglucosaminyltransferase 2)
- GCNT2 (glucosaminyl (N-acetyl) transferase 2 (I blood group))
- B4GALT4 (beta-1,4-galactosyltransferase 4)
- B3GALT5 (beta-1,3-galactosyltransferase 5)
- ST3GAL6 (ST3 beta-galactoside alpha-2,3-sialyltransferase 6)
- B3GALT1 (beta-1,3-galactosyltransferase 1)
- FUT4 (fucosyltransferase 4)
- B4GAT1 (beta-1,4-glucuronyltransferase 1)
- FUT7 (fucosyltransferase 7)
- FUT1 (fucosyltransferase 1 (H blood group))
- B4GALT2 (beta-1,4-galactosyltransferase 2)
- FUT5 (fucosyltransferase 5)
- ABO (ABO, alpha 1-3-N-acetylgalactosaminyltransferase and alpha 1-3-galactosyltransferase)
- B3GNT4 (UDP-GlcNAc:betaGal beta-1,3-N-acetylglucosaminyltransferase 4)
- B3GNT3 (UDP-GlcNAc:betaGal beta-1,3-N-acetylglucosaminyltransferase 3)
- ST3GAL3 (ST3 beta-galactoside alpha-2,3-sialyltransferase 3)
- ST3GAL4 (ST3 beta-galactoside alpha-2,3-sialyltransferase 4)

Pathway: lacto-series glycosphingolipid metabolic pathway
Those metabolic reactions involved in the synthesis, utilization and/or degradation of lacto-series type of glycosphingolipids.
Identifier: PW:0001062
Parent terms: is a glycosphingolipid metabolic pathway
